Organism: Gallus gallus
Source: miRDB v6.0
Method: targets predicted by MirTarget, scored from 50 to 100; a score above 80 is most likely real

Predicted targets, score 80 to 90 (78):
TRAPPC9 COMT MTMR7 COL6A1 PRDM1 SLC13A4 SPIA4 FBXL17 NUDT7 THAP1 LRRFIP2 MARCHF11 RNPC3 CNTN5 NSA2 ORAI2 TAGLN SNX30 FZD8 PLA2G4F SMARCA2 PRKCB ARHGEF3 GFPT1 LYPLA1
PRDX3 ALB HEATR5A JARID2 KIF26B TLCD4 TMEM161B KDSR METTL14 MYRIP QSER1 FGL2 C1HXORF59 CHIC2 RNF14 RNF151 CELF6 LRRC49 RAD54B NUDCD1 NFX1 ARL3 HMGCLL1 TARSL2 SP4
CDC45 GRIA2 MYLIP COL18A1 EFCC1 MON2 C16orf52 COPS2 GYG2 TPK1 CTNNA3 TRMT61A UFM1 DDC NETO2 MTOR PHC3 KCNB2 HAPSTR1 SLC39A10 PPM1A CSMD1 TMEM27 SCN9A CLTB
NAA15 FAM184A STARD4

Predicted targets, score 90 to 100 (35):
- EML5 (EMAP like 5)
- MCHR1 (melanin-concentrating hormone receptor 1)
- KHDRBS2 (KH RNA binding domain containing, signal transduction associated 2)
- TGDS (TDP-glucose 4,6-dehydratase)
- IDI1 (isopentenyl-diphosphate delta isomerase 1)
- SCN1A (sodium voltage-gated channel alpha subunit 1)
- LOC101751878 (solute carrier family 2, facilitated glucose transporter member 11-like)
- CCNYL1 (cyclin Y like 1)
- PRMT1 (protein arginine methyltransferase 1)
- MORC4 (MORC family CW-type zinc finger 4)
- TRABD2B (TraB domain containing 2B)
- DNAJC1 (DnaJ heat shock protein family (Hsp40) member C1)
- DENND5A (DENN domain containing 5A)
- CSMD3 (CUB and Sushi multiple domains 3)
- CCSER1 (coiled-coil serine rich protein 1)
- PRICKLE2 (prickle planar cell polarity protein 2)
- GABPA (GA binding protein transcription factor alpha subunit)
- COPG2 (coatomer protein complex subunit gamma 2)
- GRM1 (glutamate metabotropic receptor 1)
- ITGBL1 (integrin subunit beta like 1)
- BLM (Bloom syndrome RecQ like helicase)
- NMUR2 (neuromedin U receptor 2)
- FUBP1 (far upstream element binding protein 1)
- PXDN (peroxidasin)
- EVC2 (EvC ciliary complex subunit 2)
- SLC35D3 (solute carrier family 35 member D3)
- MTMR3 (myotubularin related protein 3)
- ADGRL4 (adhesion G protein-coupled receptor L4)
- BRD10 (bromodomain containing 10)
- APOA1 (apolipoprotein AI)
- APIP (APAF1 interacting protein)
- LARP4 (La ribonucleoprotein domain family member 4)
- TSPAN17 (tetraspanin 17)
- LRRC66 (leucine rich repeat containing 66)
- ZNF148 (zinc finger protein 148)

Transcript models since retired from RefSeq, score 80 or more (46):
- XM_003640497
- XM_004935144
- XM_004936666
- XM_004939343
- XM_004941738
- XM_015274715
- XM_015274852
- XM_015275478
- XM_015275904
- XM_015279063
- XM_015280187
- XM_015281336
- XM_015281648
- XM_015281650
- XM_015282176
- XM_015282693
- XM_015283993
- XM_015284376
- XM_015284475
- XM_015284477
- XM_015284478
- XM_015284479
- XM_015284480
- XM_015284481
- XM_015284482
- XM_015284603
- XM_015284901
- XM_015285688
- XM_015287628
- XM_015287629
- XM_015289967
- XM_015290629
- XM_015290912
- XM_015290913
- XM_015290914
- XM_015291140
- XM_015293723
- XM_015293725
- XM_015293726
- XM_015293730
- XM_015294032
- XM_015295709
- XM_015295800
- XM_015299146
- XM_419593
- XM_421228

microRNA: gga-miR-1678
